# TRAF1

Organism: Homo sapiens
Source: Enrichr library BioPlex 2017
Set type: proteins that physically interact with the named protein or belong to its complex
Resource: http://bioplex.hms.harvard.edu/

Genes (24):
- PIGA (phosphatidylinositol glycan anchor biosynthesis class A)
- FBXO28 (F-box protein 28)
- TRAF2 (TNF receptor associated factor 2)
- KANSL1 (KAT8 regulatory NSL complex subunit 1)
- SNX29 (sorting nexin 29)
- TNFRSF8 (TNF receptor superfamily member 8)
- UBB (ubiquitin B)
- RB1CC1 (RB1 inducible coiled-coil 1)
- EDA2R (ectodysplasin A2 receptor)
- TANK (TRAF family member associated NFKB activator)
- EPHX1 (epoxide hydrolase 1)
- PEX13 (peroxisomal biogenesis factor 13)
- CUL1 (cullin 1)
- LTBR (lymphotoxin beta receptor)
- ZMYM6 (zinc finger MYM-type containing 6)
- TBK1 (TANK binding kinase 1)
- BIRC2 (baculoviral IAP repeat containing 2)
- ECI2 (enoyl-CoA delta isomerase 2)
- DIABLO (diablo IAP-binding mitochondrial protein)
- OSBPL6 (oxysterol binding protein like 6)
- OTUD4 (OTU deubiquitinase 4)
- OSBPL3 (oxysterol binding protein like 3)
- PKNOX1 (PBX/knotted 1 homeobox 1)
- TRAF6 (TNF receptor associated factor 6)
